PMC7668614-pone.0242384.s065.xlsx-S8-Li-435-to-1oT-435 Up DN-Gene Symbol
Homo sapiens, Enrichr library Rummagene signatures

Study: PMC7668614
Set type: gene sets mined from supplementary tables of open-access papers
Resource: https://rummagene.com/

Labelled up (1832):
A1BG, A2M, AAMDC, ABAT, ABCA13, ABCA3, ABCA5, ABCG2, ABHD12, ABHD2, ABHD6, ABHD8, ABI3BP, ABLIM1, ACAD11, ACAN, ACBD4, ACBD7, ACKR4, ACP6, ACR, ACSBG2, ACSF2, ACSM3, ACTA2,
ACTBL2, ADAM12, ADAM21, ADAMTS13, ADAMTS14, ADAMTS17, ADAMTS6, ADAMTS9, ADCY5, ADGRA2, ADGRB2, ADGRB3, ADGRD1, ADGRG1, ADRB2, ADSS1, AFF2, AFF3, AGBL2, AGMO, AGRN, AHI1, AIFM2, AIG1, AIM2,
AK7, AK9, AKAP3, AKR1C1, AKR1C2, AKR1C3, AKR1C4, AKR7A2, AKR7A3, AKR7L, ALCAM, ALDH1A1, ALDH1A2, ALDH4A1, ALDH8A1, ALG12, ALG14, ALG6, ALKBH7, ALOX12, ALPK1, ALPK3, AMFR, AMPH, AMY1A,
AMY1B, AMY1C, AMY2A, AMY2B, ANG, ANGPT1, ANGPTL1, ANKRD10, ANKRD24, ANKRD29, ANKRD6, ANKS1A, ANO10, ANO3, ANXA2R, AOPEP, AOX1, AP3M2, APBA1, APBB1, APC2, APLF, APOD, APOL1, APOL2,
APP, AR, ARFGEF3, ARHGAP15, ARHGAP25, ARHGAP39, ARHGAP6, ARHGEF17, ARHGEF37, ARMC12, ARMCX3, ARMCX5-GPRASP2, ARMH4, ARSA, ARSK, ASB4, ASIC4, ASNS, ASPA, ATAD3A, ATAD3B, ATAD3C, ATCAY, ATF3, ATL1,
ATOH8, ATP1A1, ATP6AP1, ATP6V0C, ATP6V1C2, ATP8A2, ATRAID, ATRNL1, ATXN7L3, AUH, AVIL, B2M, B3GNT7, B3GNT9, B4GALT3, B4GALT5, B4GAT1, B9D1, BACH2, BAMBI, BATF2, BAZ2B, BBC3, BBOF1, BBS2,
BCAS3, BCDIN3D, BCHE, BCKDHA, BCKDHB, BCL2L1, BCL3, BCL6, BCO2, BDNF, BEND6, BEND7, BEST1, BFSP1, BHLHE40, BIRC3, BLVRB, BMERB1, BMP1, BMPER, BORCS8-MEF2B, BPHL, BRF2, BRME1, BSG,
BST2, BTBD16, BTBD2, BTN2A1, BTN2A2, BTN2A3P, C1QTNF1, C1R, C1RL, C2, C3, C4A, C4B, C4B_2, C5, CA11, CACFD1, CACNA1D, CACNA1E, CACNA1G, CACNA1I, CADM1, CADM4, CALCOCO1, CAMK1D,
CAMTA2, CAP2, CARF, CASP7, CASP9, CAV1, CBARP, CBY1, CC2D1A, CCDC107, CCDC110, CCDC146, CCDC154, CCDC159, CCDC160, CCDC163, CCDC167, CCDC191, CCDC3, CCDC30, CCDC71L, CCDC92, CCNB3, CCT6B, CD101,
CD14, CD151, CD200, CD209, CD276, CD302, CD320, CD44, CD47, CD55, CD59, CD63, CD7, CD72, CD74, CD81, CD9, CD99, CD99L2, CDC42EP3, CDC42EP5, CDH12, CDH13, CDH4, CDH8,
CDHR3, CDK14, CDK18, CDK20, CDKL3, CDKN1B, CDKN2A, CDKN2B, CEACAM1, CEACAM5, CEACAM6, CEACAM7, CEBPD, CELF2, CERCAM, CERS1, CFAP126, CFAP61, CFAP70, CFB, CGREF1, CHAC1, CHCHD6, CHL1, CHN1,
CHPF, CHPF2, CHRNA6, CHST11, CHST7, CHURC1, CIB2, CIITA, CIPC, CITED4, CLCN6, CLCN7, CLDN18, CLHC1, CLIP3, CLK1, CLK4, CLN5, CLTRN, CLYBL, CMTM5, CMTM7, CNBD2, CNKSR2, CNPY3,
CNTD1, CNTNAP3, CNTNAP3B, CNTNAP3C, COL13A1, COL14A1, COL1A1, COL25A1, COL4A5, COL5A1, COL5A2, COL8A1, COL9A1, COMT, COPZ2, COQ5, CPA4, CPM, CPN1, CPNE2, CPQ, CPVL, CRAT, CREBZF, CRELD1,
CRELD2, CRIP2, CRISPLD2, CRLF2, CRYAB, CRYL1, CRYZL1, CSF2RA, CSMD3, CSNK1E, CSPG4, CSPG5, CSRNP3, CSRP1, CST3, CST7, CSTPP1, CTAG1A, CTAG1B, CTBS, CTNNBIP1, CTSA, CTSB, CTSF, CTSL,
CTSO, CTSS, CTSV, CTU2, CTXN1, CTXND1, CUEDC2, CYB5D2, CYBRD1, CYP27A1, CYP2J2, CYP2U1, CYP4V2, D2HGDH, DACT1, DAPP1, DBP, DCC, DCSTAMP, DCT, DDIT3, DDX17, DDX60, DENND1C, DENND2B,
DERL3, DGKQ, DHRS13, DHRS3, DHRS7, DHRS7B, DHX58, DIPK1B, DIPK1C, DIRAS2, DKKL1, DLG4, DLGAP1, DLX5, DMRT2, DNAAF11, DNAAF9, DNAH1, DNAH10, DNAJB9, DNAJC1, DOCK2, DOK1, DOLK, DOLPP1,
DPYD, DPYSL3, DRC9, DSC3, DTNA, DTX3L, DUS2, DUSP22, DUSP28, DUSP6, DUSP8, DXO, DYNAP, DYNC1I1, E2F5, ECI1, ECM1, ECM2, EDA2R, EDNRB, EEF1AKMT3, EFCAB3, EFEMP2, EFNA1, ELAVL2,
ELAVL4, ELP4, EME2, EMP1, EMP3, ENDOG, ENDOU, ENOX1, ENPP1, ENPP2, ENPP3, ENTHD1, ENTPD5, ENTREP1, ENTREP2, EPHA10, EPHB1, EPHX1, EPM2AIP1, EPN2, EPS8L2, ERC2, ERCC2, ERICH2, ERMAP,
ERO1B, ETFDH, ETNK2, ETV2, ETV4, EVI5L, EVL, EXTL1, EYA1, F11R, FABP5, FABP5P3, FABP7, FADS2, FAHD2A, FAHD2B, FAM110B, FAM117A, FAM13C, FAM151B, FAM167B, FAM171A2, FAM184B, FAM185A, FAM187A,
FAM193B, FAM219B, FAM220A, FAM220BP, FAM227A, FAM227B, FAM228B, FAM229B, FAM234A, FAM234B, FAM43A, FAM47E, FAM47E-STBD1, FAM78B, FAM89B, FAM90A1, FAM90A10, FAM90A12, FAM90A13, FAM90A14, FAM90A15, FAM90A16, FAM90A17, FAM90A18, FAM90A19,
FAM90A20, FAM90A22, FAM90A23, FAM90A24, FAM90A26, FAM90A27P, FAM90A2P, FAM90A5, FAM90A7, FAM90A8, FAM90A9, FAXDC2, FBLN2, FBLN5, FBLN7, FBN2, FBXL2, FBXL8, FBXO10, FBXO2, FBXO31, FBXO36, FBXO39, FBXO44, FBXO48,
FCER1G, FCGR2A, FCGR2B, FCGR2C, FCGRT, FCRLA, FCRLB, FCSK, FDFT1, FER1L6, FGF7, FGR, FHIT, FHL1, FKBP7, FKBP9, FLOT1, FLYWCH2, FMO3, FMO4, FN1, FOLH1, FOLH1B, FOXD4, FOXD4L1,
FOXD4L3, FOXD4L4, FOXD4L5, FOXD4L6, FOXO4, FPGT-TNNI3K, FRG2, FRG2B, FRG2C, FRMPD1, FRS3, FRY, FSHR, FSIP1, FSIP2, FST, FSTL1, FUCA1, FXYD1, FXYD3, FXYD5, FZD6, FZD7, GAA, GABPB2,
GABRR2, GAD1, GADD45B, GALNS, GALNT11, GALNT4, GARIN1A, GARNL3, GATA6, GBP1, GBP2, GBP3, GCHFR, GCSAM, GDF1, GDF15, GDPD1, GDPD5, GEM, GEMIN8, GGCX, GGH, GHDC, GHR, GHRL,
GIPR, GJB1, GJC2, GJC3, GJD3, GLB1, GLDC, GLDN, GLIPR1L2, GLT8D2, GNAI1, GNB1L, GNG7, GNPTG, GNS, GP6, GPC2, GPC4, GPC6, GPHRA, GPHRB, GPM6B, GPNMB, GPR132, GPR137B,
GPR155, GPR55, GPRASP2, GPT2, GRAMD1C, GRAMD4, GRAP2, GRB14, GRIK1, GRN, GSAP, GSN, GTF2IRD2, GTF2IRD2B, GTPBP2, GUCA1B, GYPC, H1-2, H2AC18, H2AC19, H2AC25, H2AC4, H2AC8, H2AJ, H2BC13,
H2BC18, H2BC26, H2BC5, H2BW1, H3C13, H3C14, H3C15, H3C2, H4C1, H4C11, H4C12, H4C13, H4C14, H4C15, H4C16, H4C2, H4C3, H4C4, H4C5, H4C6, H4C8, H4C9, H6PD, HACD1, HAGH,
HAPLN1, HAPLN3, HAVCR2, HBEGF, HBP1, HCFC1R1, HDAC11, HDAC6, HELZ2, HEPH, HERC6, HERPUD1, HEXA, HEXD, HEXIM2, HEY1, HEY2, HGSNAT, HIBCH, HIC1, HINFP, HIVEP3, HKDC1, HLA-DMA, HLA-DMB,
HLA-DOA, HLA-DQA1, HLA-DQA2, HLA-DQB1, HLA-DQB2, HLA-DRA, HLA-DRB1, HLA-DRB3, HLA-DRB4, HLA-DRB5, HMCN1, HMGCL, HOMEZ, HOXA3, HOXB2, HOXB3, HOXB5, HOXB6, HOXB8, HOXC13, HOXD3, HPS5, HPSE2, HRH4, HSD17B3,
HSD17B6, HSF2BP, HSP90B1, HSP90B2P, HSPA2, HSPG2, HTR2C, HYAL1, HYKK, IAH1, ICAM1, IFFO1, IFI35, IFI44, IFI44L, IFIT1, IFIT1B, IFIT2, IFIT3, IFITM1, IFITM10, IFITM2, IFITM3, IFNGR2, IFRD1,
IFT27, IFTAP, IGFBP7, IGIP, IGSF11, IGSF8, IL11RA, IL13RA1, IL1R1, IL1RAP, IL33R, IL4I1, IL7R, IMMP2L, ING4, INKA1, INKA2, INSYN2B, IP6K2, IQCH, IQUB, IRF1, IRF7, IRF9, ISG15,
ISG20, ITFG1, ITGA1, ITGA3, ITGA4, ITGA5, ITGA9, ITGB3, ITIH5, ITIH6, ITM2B, ITPKC, IZUMO4, JAKMIP3, JAZF1, JRK, KALRN, KANK3, KAT2A, KATNAL2, KAZN, KCNAB1, KCNC3, KCNE1, KCNE2,
KCNE4, KCNG1, KCNJ11, KCNK2, KCNK5, KCNN2, KCNN3, KCTD21, KCTD7, KDELR3, KDM8, KEL, KHDRBS3, KIAA0040, KIAA0513, KIF26B, KIF6, KIRREL2, KLF8, KLHDC1, KLHDC7B, KLHL22, KLHL25, KLHL3, KLHL38,
KLHL41, KLHL6, KLRD1, KRCC1, KREMEN1, KRTCAP2, KYAT1, KYAT3, L1CAM, L3MBTL1, L3MBTL4, LAIR1, LAIR2, LAMA2, LAMA4, LAMA5, LAMB1, LAMB2, LAMC3, LAPTM4A, LCA5, LDB2, LDB3, LDHD, LDLRAD2,
LENG8, LEPR, LEPROT, LGALS3BP, LGI4, LGMN, LGSN, LHFPL3, LHFPL6, LIMD1, LIMD2, LIMK2, LIN7B, LINGO2, LIPA, LITAF, LMAN2L, LMBRD1, LMLN, LMO2, LMTK1, LMTK3, LOXL2, LOXL3, LPAR6,
LPIN3, LRAT, LRATD2, LRG1, LRIG1, LRMDA, LRP1, LRP10, LRP2, LRP4, LRPAP1, LRRC17, LRRC69, LRRC8A, LRRK2, LRRN3, LRRN4CL, LRRTM4, LSAMP, LSMEM1, LSR, LTBP3, LTBR, LTO1, LUM,
LURAP1, LVRN, LY6E, LYRM1, LYRM4, LYRM9, M1AP, MAD2L1BP, MAF, MAGEB18, MAGEC2, MAGED1, MAGED2, MAN1B1, MAN2B1, MANBA, MANF, MAP2, MAP3K10, MAP3K14, MAP3K7CL, MAP3K9, MAP7, MAPK8IP2, MAPRE3,
MAPT, MARVELD1, MAST1, MATCAP2, MBD5, MBOAT1, MBOAT7, MC4R, MCAM, MCEE, MCMDC2, MCOLN1, MDP1, ME3, MEF2B, MEGF10, MELTF, MERTK, METAP1D, MFAP3L, MFGE8, MGAM, MGAT4A, MGAT5, MGP,
MIA, MIB2, MICA, MICAL2, MICB, MICOS10-NBL1, MICU3, MIDN, MIER2, MIGA2, MINAR1, MISP3, MITF, MLH3, MMAB, MMP10, MMP14, MMP15, MMP25, MMP3, MN1, MNDA, MNMIP1, MOB3A, MOG,
MOK, MPST, MPV17, MPZL1, MR1, MRAS, MREG, MRNIP, MRO, MRPL55, MRPS14, MRPS18A, MRPS6, MSMO1, MSRB2, MSTN, MSX2, MT1X, MT2A, MTCL3, MTMR11, MTRFR, MTSS2, MTURN, MUC1,
MUC15, MUC20, MUC5B, MVP, MX1, MX2, MXD4, MYADML2, MYCN, MYDGF, MYH13, MYH7B, MYO1F, MYO5C, MYOM1, NAALADL2, NABP1, NACAD, NAGLU, NAPB, NAPEPLD, NAT9, NAV3, NBL1, NCEH1,
NDRG1, NDST2, NDUFA3, NDUFS4, NEB, NECTIN2, NEK9, NEURL3, NEXN, NFATC1, NFATC2, NFIA, NFKBIA, NFKBIE, NHLRC1, NHLRC3, NINJ2, NIT2, NLRC5, NLRP12, NME1-NME2, NME2, NME2P1, NME3, NMNAT1,
NMRK1, NNMT, NOMO1, NOMO2, NOMO3, NOP53, NOX4, NOXA1, NPAS1, NPAS3, NPC1, NPHP1, NPR3, NR1D1, NR2F1, NRBP2, NRCAM, NREP, NRP2, NRXN3, NTM, NUCB1, NUCB2, NUPR1, NUTM2A,
NUTM2B, NUTM2D, NUTM2E, NUTM2F, NUTM2G, OAS1, OAS2, OASL, OCEL1, ODAD4, OGT, OLAH, OLFML2B, OLIG1, OOEP, OPHN1, OPLAH, OPN3, OR2A1, OR2A42, OR7A10, OR7A17, ORAI1, OS9, OSBP2,
OSMR, OTUB2, P2RX4, P2RX7, P3H1, P4HA1, P4HA2, P4HB, PAIP2B, PAPPA2, PAQR8, PARD3B, PARP6, PARP9, PARVA, PAX9, PBLD, PBX4, PBXIP1, PCDH10, PCDH11X, PCDH11Y, PCDH12, PCDHA7, PCDHA9,
PCDHB10, PCDHB11, PCDHB12, PCDHB13, PCDHB14, PCDHB15, PCDHB3, PCDHB4, PCDHB5, PCDHB6, PCDHB7, PCDHB8, PCDHB9, PCDHGA6, PCDHGC4, PCED1A, PCGF2, PCOLCE, PCOLCE2, PCSK4, PCYOX1L, PDCD2L, PDE5A, PDE8B, PDIA4,
PDIA5, PDIA6, PDLIM4, PEDS1, PEDS1-UBE2V1, PFN4, PGF, PGLS, PGM5, PHC2, PHETA2, PHEX, PHF1, PHLPP1, PI15, PIGF, PIGO, PIGS, PIK3IP1, PIK3R5, PIPOX, PIR, PJVK, PKD1, PKD1L2,
PKHD1, PKIG, PLA2G4A, PLA2G4C, PLAC1, PLAG1, PLAT, PLCD1, PLCG2, PLD3, PLEKHA2, PLEKHA7, PLEKHB1, PLEKHH2, PLEKHO2, PLEKHS1, PLLP, PLOD1, PLOD3, PLP1, PLPP5, PLSCR1, PLSCR4, PLXNA1, PLXNA3,
PLXNB3, PLXND1, PMEL, PMF1, PMF1-BGLAP, PMFBP1, PMP2, PMP22, PNCK, PNMA2, PNRC1, POC1B-GALNT4, PODNL1, POFUT4, POLB, PON2, POPDC1, PORCN, POU5F1, POU5F1B, PPARD, PPFIA2, PPIC, PPM1J, PPM1M,
PPP1R10, PPP1R37, PPP1R3F, PPP2R2B, PPT1, PRB1, PRB2, PRB3, PRB4, PRCP, PRDM1, PRDM12, PRDM7, PRDM9, PRDX1, PRDX4, PRELID2, PRELP, PREX1, PRG2, PRH1, PRH2, PRIMA1, PRKAB2, PRKCZ,
PRLR, PRMT2, PROM1, PROS1, PRR36, PRR5, PRRT2, PRSS16, PRSS23, PRSS27, PRSS33, PSAP, PSCA, PSD, PSEN2, PSG1, PSG3, PSG4, PSG6, PSG7, PSG8, PSG9, PSKH1, PSMB9, PTDSS2,
PTGDR2, PTGFRN, PTGR3, PTOV1, PTPA, PTPRA, PTPRB, PTPRG, PTPRN2, PTPRS, PTPRZ1, PTTG1IP, PYHIN1, PYROXD2, QDPR, QPCT, QRFPR, QRICH2, QSOX1, RAB17, RAB33A, RAB40A, RAB40AL, RAB40B, RAB43,
RAB6B, RAB7B, RABAC1, RABL2A, RABL2B, RABL3, RAG1, RANBP2, RAPGEF3, RAPGEF4, RARG, RASA4, RASA4B, RASGRP3, RASSF2, RASSF4, RBMS3, RBPMS2, RCAN1, RCBTB2, RCN3, RDH11, REC8, REEP2, REEP3,
REEP6, RELL1, REM2, RFTN2, RFX3, RGR, RGS10, RGS5, RGS9, RHBDF1, RHBDF2, RHCE, RHD, RHOC, RHOJ, RHPN1, RIDA, RIGI, RIN2, RIPOR2, RIT1, RLBP1, RNASE1, RNASE4, RNASEK,
RNASET2, RND1, RNF122, RNF128, RNF157, RNF19A, RNF215, RNF43, RNPC3, ROM1, ROPN1, ROPN1B, RORC, RPN2, RRAGB, RRAS, RRAS2, RSAD2, RSRP1, RTP4, RUSF1, S100A1, S100A6, S100B, SAA1,
SAA2, SAMD4A, SAMD9L, SAMHD1, SAT1, SAXO2, SBNO2, SC5D, SCAMP4, SCAMP5, SCAP, SCARB2, SCARF2, SCG2, SCO2, SCRG1, SCUBE2, SDC2, SDC3, SDCBP2, SDF4, SDHAF4, SEC14L4, SEC16B, SEC31B,
SECTM1, SEL1L3, SEMA3D, SEMA3E, SEMA4G, SEMA6A, SERF1A, SERF1B, SERF2, SERINC2, SERPINA1, SERPINA3, SERPINB6, SERPINH1, SERPINI1, SESN2, SEZ6L2, SFMBT2, SGCB, SGCD, SGCE, SGK1, SGMS2, SGSM1, SGSM3,
SH3GLB2, SH3TC2, SH3YL1, SHANK1, SHB, SHISA2, SHISA5, SHISA7, SIAE, SIDT2, SIL1, SIRT4, SLC13A3, SLC15A2, SLC15A3, SLC15A4, SLC16A2, SLC16A4, SLC17A7, SLC1A1, SLC22A1, SLC22A15, SLC22A5, SLC24A2, SLC24A5,
SLC25A27, SLC25A35, SLC25A42, SLC26A11, SLC27A1, SLC2A12, SLC2A13, SLC2A14, SLC2A3, SLC31A2, SLC33A2, SLC35B3, SLC35D2, SLC35E2A, SLC35E2B, SLC35F3, SLC38A5, SLC39A13, SLC44A2, SLC44A3, SLC4A8, SLC5A3, SLC5A4, SLC5A6, SLC5A9,
SLC66A2, SLC67A1, SLC6A11, SLC7A8, SLC9A1, SLC9A4, SLC9A9, SLC9B1, SLCO1A2, SLFN12, SLFN12L, SLFN5, SLITRK4, SLITRK5, SMIM1, SMIM14, SMIM17, SMIM3, SMIM31, SMO, SMPD3, SMTN, SNTG1, SNX32, SOFU1,
SORCS1, SOX10, SOX13, SOX9, SP100, SP6, SPACA9, SPAG4, SPAG8, SPARC, SPARCL1, SPATA25, SPATA31A1, SPATA31A3, SPATA31A5, SPATA31A6, SPATA31A7, SPATA31C1, SPATA31C2, SPATA31E1, SPATA6, SPHK1, SPNS1, SPON2, SPOUT1,
SPPL2B, SPRR2A, SPRR2B, SPRR2D, SPRR2E, SPRR2F, SPRR2G, SPRY3, SPRY4, SPTBN5, SPTLC3, SRGN, SRPX, SRPX2, SRR, SS18L1, SSPN, SSR3, SSR4, ST3GAL1, ST3GAL3, ST3GAL5, ST6GALNAC2, ST6GALNAC3, ST7L,
ST8SIA1, ST8SIA6, STARD4, STAT1, STAT5A, STEAP2, STING1, STK32A, STKLD1, STOM, STON1, STON1-GTF2A1L, STRC, STRCP1, STX8, STXBP6, STYXL1, SUGCT, SULF1, SULT2B1, SUMF1, SUMF2, SUPT3H, SVBP, SYCP2,
SYCP2L, SYNGAP1, SYNGR1, SYT11, SYT6, SYTL2, TAP1, TAPBP, TBC1D10A, TBC1D13, TBC1D2, TBC1D23, TBC1D32, TBC1D8B, TBL2, TBX19, TBXAS1, TCEA2, TCERG1L, TCF7, TCP10L, TCP11L2, TECR, TEF, TENM4,
TEX14, TEX9, TFAP2A, TFAP2E, THAP2, THEM6, THY1, TIMP1, TJP3, TLE6, TLL2, TLNRD1, TLR5, TM2D2, TMBIM1, TMBIM4, TMC3, TMED3, TMED4, TMED9, TMEM108, TMEM117, TMEM132A, TMEM134, TMEM139,
TMEM140, TMEM144, TMEM150A, TMEM161A, TMEM169, TMEM171, TMEM175, TMEM176B, TMEM178A, TMEM185A, TMEM205, TMEM216, TMEM217, TMEM217B, TMEM219, TMEM229B, TMEM255B, TMEM38A, TMEM41B, TMEM45A, TMEM50B, TMEM51, TMEM53, TMEM54, TMEM60,
TMEM63B, TMEM80, TMEM86A, TMEM8B, TMEM91, TMEM98, TMOD1, TMPRSS2, TMTC4, TNC, TNFAIP6, TNFRSF10A, TNFRSF10B, TNFRSF10C, TNFRSF10D, TNFRSF11A, TNFRSF11B, TNFRSF1A, TNFRSF21, TNFRSF9, TNFSF10, TNFSF13B, TNNI3K, TP53INP1, TPCN2,
TPO, TPP1, TPST1, TPTE, TPTE2, TPTEP2-CSNK1E, TRABD2B, TRAF4, TRAPPC6A, TRIAP1, TRIB2, TRIM13, TRIM3, TRIM34, TRIM43, TRIM43B, TRIM49, TRIM49B, TRIM49C, TRIM49D1, TRIM49D2, TRIM51, TRIM51G, TRIM58, TRIM6,
TRIM64, TRIM64B, TRIM64C, TRIM66, TRIM69, TRIM77, TRIT1, TRMT9B, TRPC1, TRPM4, TRPV2, TRPV6, TSC22D1, TSC22D3, TSHZ2, TSHZ3, TSKU, TSLIG3C, TSLP, TSPAN12, TSPAN13, TSPAN14, TSPAN15, TSPAN31, TSPAN4,
TSPAN5, TSPAN7, TSPAN9, TSPEAR, TTC14, TTC28, TTLL1, TTLL11, TTYH2, TUBA1A, TUBB2B, TUBD1, TWIST1, TXNIP, TYR, TYW1, TYW1B, UBA7, UBALD2, UBE2E3, UBE2H, UBE2J1, UBE2L6, UBTD1, UGDH,
ULBP1, ULBP2, ULBP3, UNC5C, UNC80, UPK3B, USP18, USP41P, VAMP1, VAMP2, VAMP4, VAMP5, VEGFD, VGF, VKORC1, VMAC, VMP1, VNN1, VPS37D, VWA5A, WARS1, WAS, WBP1, WDR31, WNT2B,
XAF1, XBP1, YIF1A, YIF1B, YPEL2, YPEL3, YPEL4, YPEL5, ZBTB20, ZBTB3, ZBTB42, ZC3H12B, ZC4H2, ZCCHC24, ZCWPW1, ZCWPW2, ZDHHC15, ZFAND2A, ZFHX3, ZFP14, ZFP30, ZFP42, ZFPM2, ZFYVE27, ZHX2,
ZKSCAN3, ZKSCAN4, ZMYND15, ZNF124, ZNF136, ZNF160, ZNF18, ZNF22, ZNF250, ZNF280D, ZNF32, ZNF347, ZNF358, ZNF365, ZNF383, ZNF414, ZNF486, ZNF506, ZNF536, ZNF585A, ZNF585B, ZNF607, ZNF665, ZNF670, ZNF679,
ZNF722, ZNF735, ZNF878, ZNF880, ZP3, ZPLD1, ZSCAN30
